GO term: protein phosphatase type 2A complex
Species: Saccharomyces cerevisiae S288C
Database: Gene Ontology annotations
Description: A protein complex that has protein serine/threonine phosphatase activity that is polycation-stimulated (PCS), being directly stimulated by protamine, polylysine, or histone H1; it constitutes a subclass of several enzymes activated by different histones and polylysine, and consists of catalytic, scaffolding, and regulatory subunits. The catalytic and scaffolding subunits form the core enzyme, and the holoenzyme also includes the regulatory subunit.
Identifier: GO:0000159
Synonyms: PP2A complex
Parent terms: is a protein serine/threonine phosphatase complex
Aspect: cellular component
Evidence codes: IBA biological aspect of ancestor; IDA direct assay; IEA electronic annotation; IMP mutant phenotype; IPI physical interaction

Genes annotated directly (9):
- CDC55 (protein phosphatase 2A regulatory subunit CDC55): part of, IPI PMID:10329624; IDA PMID:8600023; IMP PMID:8600023; IEA; 1 more
- PPH21 (phosphoprotein phosphatase 2A catalytic subunit PPH21): part of, IPI PMID:10329624; IPI PMID:15689491; IDA PMID:17550305; IEA
- PPH22 (phosphoprotein phosphatase 2A catalytic subunit PPH22): part of, IPI PMID:10329624; IPI PMID:15689491; IEA
- RRD1 (peptidylprolyl isomerase RRD1): part of, IPI PMID:15689491; IBA
- RRD2 (peptidylprolyl isomerase RRD2): part of, IPI PMID:15689491; IDA PMID:17550305; IBA
- RTS1 (protein phosphatase 2A regulatory subunit RTS1): part of, IPI PMID:10329624; IEA
- SIT4 (type 2A-related serine/threonine-protein phosphatase SIT4): part of, IPI PMID:15689491; IDA PMID:8600023; IMP PMID:8600023
- TAP42 (Tap42p): part of, IPI PMID:15689491
- TPD3 (protein phosphatase 2A structural subunit TPD3): part of, IPI PMID:10329624; IDA PMID:17550305; IDA PMID:8600023; IBA; 1 more
